Disease: Fanconi renotubular syndrome 5
Species: Caenorhabditis elegans
Database: Alliance of Genome Resources disease annotations
Description: A Fanconi syndrome that is characterized by proximal renotubular dysfunction from birth, followed by progressive kidney disease and pulmonary fibrosis and that has material basis in homozygous mutation in the NDUFAF6 gene on chromosome 8q22.
Identifier: DOID:0080761
Synonyms: Acadian-variant Fanconi syndrome; FRTS5
Parent terms: is a autosomal recessive disease; is a Fanconi syndrome
Evidence codes: IEA electronic annotation

Associated genes (1):
- nuaf-6 (Phytoene synthase): implicated via orthology, IEA based on NDUFAF6 (Hsa)
